Organism: Homo sapiens
Source: Harmonizome dataset DepMap CRISPR Gene Dependency
Set type: cell line
Association: gene-cell line associations by sensitivity of cell line to gene knockdown
Measurement: relative cell proliferation

Genes (806):
LSR, NPPB, NLRP14, SASH1, VGLL4, AGTPBP1, CORO2A, OR12D3, TDRD3, CASK, NEFM, SYP, FSCB, MADCAM1, TBX18, ZNF589, CBX7, SPATA21, CYB5D2, ZNRF1, ENTPD8, FAM181B, TTC3, DYNC2I1, THAP4,
ADGRA1, GNPTG, MYL11, AMER2, NDFIP1, DLAT, PSMD5, CD244, FOXN4, FATE1, RHCE, SLC18A1, HRH1, ALDH7A1, NALCN, XPO6, PYCR3, SNX4, CMAS, HDLBP, KRT34, GNE, HNRNPUL1, NKX2-2, AKAP1,
KCNH3, NANS, GLMP, PPP1R12C, PROK1, EPOR, SLITRK6, FBXO17, USH1C, MYH7, SLC45A4, VTA1, NHLH1, IQGAP3, CACFD1, SLC17A6, BCL9L, PDHA1, SNX3, C21orf58, C1S, TMEM232, PLCL1, ANKEF1, KLHL1,
NPAS1, POGK, STX6, CDIP1, CASP10, PABIR3, KLHL40, VCAM1, KCNK15, DISP3, NANOGNB, GPR26, CES2, KNDC1, CRYM, BRME1, RCBTB1, THPO, MAP2, NT5C1A, ZNF141, PDHB, ZNF362, AMT, POPDC2,
TTLL12, KLF14, OR9Q2, DEF6, APOLD1, DDI2, TFCP2L1, CEP57, COL1A1, PKNOX1, AGPAT2, CEP170B, PHLPP1, TNFRSF10D, MVB12A, HNF1A, PNPLA5, LRRCC1, SLC11A2, HIF1A, SLC16A7, TPRN, PALM, MPC2, TFE3,
MUC7, MSH3, ALDH4A1, GP2, TAS2R14, MMP28, FHL5, MAMDC4, PLCD1, ZFHX2, LDOC1, SH3BP5, BLOC1S5, GARIN3, ZNF552, DGKI, ID1, MAP2K5, KDM7A, PDZRN3, TTLL1, AGPAT3, ZC3H6, GPCPD1, TRIP6,
ZBTB8B, CIC, TET3, TSC22D1, SIGMAR1, KRTDAP, SLCO4A1, KDM3A, MEGF10, TRAF7, GJD3, POMT2, APOBEC3A, CAPN15, DENND2D, TMEM9, CTSL, VWC2L, MPI, TM4SF4, BASP1, MTX1, CAPN2, FICD, INSYN2A,
FHOD1, GSK3A, RAB4B, SMIM12, ABRAXAS2, PTPRR, HHATL, ALS2CL, SSC4D, GRK3, ZSCAN9, RIC8B, BEX4, S100A5, SYT7, NPPA, CLDN4, KIF21B, ZNF844, RGL2, MICALL2, TOR1A, CHURC1, ASF1B, DACH1,
GALNT13, ADGRF1, SNX7, SCRN2, ANGPTL8, GSTM2, EFCC1, PEG10, UACA, TYW1, SPSB2, CLPS, ZNF7, PAQR9, HOXB2, MCRIP2, EPN3, TRABD2B, CDH1, PLPP2, GDA, TCHP, TMPRSS12, CHMP1B, PLSCR4,
SAMD7, ERVFRD-1, FRRS1L, GPR142, ANKLE1, PLEKHO1, HES3, RAB33B, LRRC31, SPEM1, PGLYRP4, DNAJB14, WBP2NL, S100A11, CIMAP1B, ABITRAM, PNMA1, PDE8A, POU4F1, OR2V1, TMEM204, APOA5, KCNMB1, FBXO10, NELL1,
ICOSLG, PHKA1, HNRNPA3, XPC, TMEM150A, NSMAF, ZNF707, ERP29, NRM, ANKFY1, BCAS4, C2CD4D, GNGT2, EPCAM, CLIP4, SEMA3C, TCF7L2, TMEM40, ROPN1B, COLEC11, FAM168B, OR1G1, KLRG2, C11orf86, ERMAP,
DIAPH1, CTRB2, BTN3A3, OLFM4, CCBE1, RASIP1, RBM47, HABP2, SLIT3, TRIML1, GNPNAT1, CYP4F11, CDKL4, GPR161, RNF135, IRGC, USP21, IMPG1, KLF13, MMP15, SERPINA10, AAGAB, CAVIN4, ORAI2, ESAM,
ADGRL3, SALL4, ZBTB49, ICA1, CACNA1A, IQSEC3, SOS2, TRIM44, FIBIN, DPEP2, MYOZ2, SPTA1, N4BP2, PPP1R37, LRRC59, PIP4P2, PARP12, TUBB2B, CXCL6, TAS2R9, RRP1B, HORMAD2, COX6A2, SMR3A, ABCB8,
PPP1R16A, OR10Z1, LY75, TMEM59, WDR88, KIAA0232, PHAF1, RASAL1, UNC80, HOXD13, PDHX, BZW1, B4GALNT4, SLITRK5, RBM3, WDR86, PCDH7, CTNNA1, RIPOR3, FERMT1, MBOAT7, ZNF517, RD3, UBAP1L, LYPD2,
NMU, KISS1, ASGR1, ARHGEF39, SWI5, CHAD, VPS4B, PTPRE, RETREG3, BCKDK, ZNF200, ULBP3, ANKRD2, WDR93, LOXL1, TTC7A, PPCDC, TMEM151A, COG5, SMCP, NDUFV3, U2AF1L4, CARMIL1, MAP7D2, ANK1,
TPP1, SLC26A9, TAL1, PEAK3, ISM2, CAMKMT, PICALM, BARHL2, ZNF33A, CASP2, TMED8, SGCB, SCGB3A2, RXFP1, FUT1, CTNNB1, MLF2, NAGPA, PACS2, CTBP2, LHFPL4, TBX3, SPMIP4, PRRG3, NEXMIF,
PTPRG, LRRC52, CIMAP1C, PNOC, CRB2, CCDC61, HES6, OSGEPL1, KIAA1958, DNAAF3, PDE6G, NHEJ1, ZNF420, CYSRT1, TGM6, SLC22A25, DHX34, RADIL, SLC8B1, DUOXA1, FAM20A, JTB, RAB39A, CACNA1D, APOC4,
OTUD3, UROC1, STRADB, IL16, MYO15A, FKBPL, SESN2, GPR180, MLC1, FNDC10, BBS7, LRRC71, NRSN1, KISS1R, RNF115, TBX19, EHHADH, NAGA, CLNK, RNF166, MTERF1, GNAT1, TGFB1I1, B3GALNT2, ASB2,
KIF24, CCDC97, H4C5, ELK1, FAM135A, SPINK13, GLTPD2, MPC1, MIOX, ACAA2, RNF223, ACAD9, TTYH3, SRL, SCAND1, GIPC1, DEF8, MYLK, ZXDA, OR10H5, PLCH2, RASAL2, CORO6, NFKBIL1, FAM171A2,
CRACD, ALPI, FTSJ1, ZNF41, SLAMF8, RANGRF, LMTK3, TMOD1, COL8A1, AHI1, JAKMIP3, ROBO1, PGAM2, ADGRF3, NLGN2, FDFT1, SLC6A13, RAB8A, CEP43, AZU1, GABRG2, ADM2, ATP8B4, ENDOG, IL18BP,
WFDC5, HSD17B3, FCAMR, FDX1, SULF2, FZD7, PRDX5, CYP8B1, ARHGDIG, KRTAP4-8, GREM1, HEMK1, FAT2, PXDC1, ZNF597, PIWIL3, TMED5, PJA2, CAMK2N2, STK40, EGFL7, CTNS, CDK17, TNK2, RTL8B,
RDX, TNFSF11, SLC25A1, GPR152, KRT3, HTR1A, CCL14, PRRX2, NBEAL2, MDH2, OTX1, MEMO1, OR52N1, JUP, PSMD9, GNA12, SOX9, GPX1, DSTN, PABPN1L, C20orf96, CELF6, ASPM, VCF2, ADRA2A,
ANKRD34C, EIF4EBP1, HACD1, VNN1, RBBP7, CDKN1C, DTNBP1, CDK5RAP3, TRIM7, FADS2, FHIP1B, CHN1, SAPCD1, UBB, MRPL2, KCNQ4, PPM1A, SPINK2, PTGR3, ATAD1, MYADM, PTK7, CPLX1, ERICH5, PMVK,
HS3ST5, SH3BP4, GAS2L1, SMLR1, BST1, IL6, LYLDT1, KCNE3, SLC25A25, GDPD5, NOS3, SEMA4B, TRPV1, PARD6A, FASN, FOXI1, ZDHHC11, KRT24, LRRC37B, STK36, CEP350, OSBPL9, GPR107, ITM2B, TBC1D10C,
CEP295NL, PRDM4, CHKA, CD46, EGFR, RCHY1, NIT2, OR51G2, TEKT2, GPATCH2L, AMFR, ISYNA1, KMT2E, MIF, ZNF682, CALM3, IL36G, MFAP2, ZBED11, STIMATE, STX17, ACTRT3, KIFC3, PLEKHS1, MAN2B2,
ARID5B, PNMT, SLC13A1, MINDY2, FAM110C, ACTBL2, FBXO4, C16orf86, BEX5, DENND6A, ZNF580, ARHGEF4, CCDC137, IFITM10, CEP295, DNMT3A, NPR2, CMKLR1, GPR37, BCL9, OR6T1, EVX2, MUCL3, CS, ZNF506,
RBM15, SLC24A3, CYP2A6, UROS, SH3PXD2A, TPPP2, SREBF1, VWA7, KRT2, GFRA3, WNT4, DCTN1, SREK1IP1, KCNAB2, HOXB7, GCSAM, C17orf67, C6orf89, TMEM259, CUZD1, PRSS3, CNOT8, GDPGP1, PTAR1, GDI2,
ZNF444, CLDN3, VKORC1, PRSS53, MECOM, ZNF410, PMCH, PI4KB, AMZ1, GOSR1, FMO2, NEURL4, CFAP73, METTL2A, COL10A1, ZNF843, CDR2L, ZNF174, GPR25, SMPD3, SLAIN2, WASL, LRRC37A3, PIGY, MAT1A,
SSX3, ZFAND2A, GPR35, GLRX2, CFAP300, CCNI2, MICAL1, TERT, ARHGEF10, CCDC40, ASPDH, PHETA2, TNNT1, ZNF439, GNA14, CDCP2, JAKMIP2, PIAS1, TMEM38B, CMTM4, KCNK5, FLII, SDS, SAMD14, RNF214,
PYHIN1, SLC1A3, MYH11, MRI1, USP13, TMEM223, ARL11, FLNB, NKAIN2, PHF23, TMEM167B, USP17L13, NDUFAF6, SGMS1, FAM120AOS, CIAO2A, IVNS1ABP, KLHL41, KCNH4, VPS4A, TMEM132E, TRPV5, SLC44A5, SYCE2, SELENOH,
SOX2, UBE3D, ZNF560, IQSEC2, SLC25A29, PARP8, RSBN1, COA8, SLC25A26, CCL23, PLD6, TMEM210, CAMTA2, DNPEP, OR5AN1, KIFBP, MRPL11, CALD1, CCL4, APC, IL23A, DLK1, ISCA1, ANKDD1A, LCOR,
IGFBP4, GZMB, EIF5B, RABIF, LOC391003, RILPL2, IBA57, TKTL1, IKZF5, KAT6A, KCNH8, ZFP36L2, UBE2Z, DBT, WASF2, C1orf216, CLTB, FAM111B, OR51V1, PMM2, TRIP12, ENPP3, TNRC6C, RNF157, ARTN,
UQCR10, NEUROG1, TMEM65, PCSK1N, CEACAM8, ANAPC7

Set: C84
Colon Adenocarcinoma cell line (Cancer Dependency Map)
Link: https://depmap.org/portal/cell_line/ACH-001460
